Compound: PD064126
Species: Homo sapiens
Database: Probes & Drugs

Targets (8):
- MMP8 (matrix metallopeptidase 8): biochemical pActivity 9.04
- MMP2 (matrix metallopeptidase 2): biochemical pActivity 8.3; cellular pActivity 8.82
- MMP13 (matrix metallopeptidase 13): biochemical pActivity 8.59
- MMP3 (matrix metallopeptidase 3): biochemical pActivity 7.34
- MMP1 (matrix metallopeptidase 1): biochemical pActivity 6.82
- MMP9 (matrix metallopeptidase 9): cellular pActivity 8.1
- MMP14 (matrix metallopeptidase 14): biochemical pActivity 7.1
- MMP7 (matrix metallopeptidase 7): biochemical pActivity 6.34
